MP_ABNORMAL_OPTIC_CHOROID_MORPHOLOGY
Mus musculus, MSigDB 2026.2.Mm, Mammalian Phenotype Ontology

any structural anomaly of the thin, highly vascularized membrane covering most of the posterior of the eye between the retina and the sclera

Exact source: MP:0005098

Members (49):
- Cd59a (CD59a antigen)
- Efemp1 (epidermal growth factor-containing fibulin-like extracellular matrix protein 1)
- Nos1 (nitric oxide synthase 1, neuronal)
- Cd46 (CD46 antigen, complement regulatory protein)
- Prss56 (serine protease 56)
- Cyp4v3 (cytochrome P450, family 4, subfamily v, polypeptide 3)
- Lyst (lysosomal trafficking regulator)
- Slc38a8 (solute carrier family 38, member 8)
- Bloc1s4 (biogenesis of lysosomal organelles complex-1, subunit 4, cappuccino)
- Cd44 (CD44 antigen)
- C1qtnf5 (C1q and tumor necrosis factor related protein 5)
- Vldlr (very low density lipoprotein receptor)
- Cx3cr1 (C-X3-C motif chemokine receptor 1)
- Mitf (melanogenesis associated transcription factor)
- Abca4 (ATP-binding cassette, sub-family A member 4)
- Ptgs2 (prostaglandin-endoperoxide synthase 2)
- Pmel (premelanosome protein)
- Vps33a (VPS33A CORVET/HOPS core subunit)
- Dtnbp1 (dystrobrevin binding protein 1)
- Cd36 (CD36 molecule)
- Hps4 (HPS4, biogenesis of lysosomal organelles complex 3 subunit 2)
- Ednrb (endothelin receptor type B)
- Kxd1 (KxDL motif containing 1)
- Ccr2 (C-C motif chemokine receptor 2)
- Hps3 (HPS3, biogenesis of lysosomal organelles complex 2 subunit 1)
- Ldlr (low density lipoprotein receptor)
- Icam1 (intercellular adhesion molecule 1)
- Plau (plasminogen activator, urokinase)
- Cfh (complement component factor h)
- Plg (plasminogen)
- Ccl2 (C-C motif chemokine ligand 2)
- Hps5 (HPS5, biogenesis of lysosomal organelles complex 2 subunit 2)
- Gt(ROSA)26Sor (gene trap ROSA 26, Philippe Soriano)
- Il10 (interleukin 10)
- Hps1 (HPS1, biogenesis of lysosomal organelles complex 3 subunit 1)
- Ppargc1a (peroxisome proliferative activated receptor, gamma, coactivator 1 alpha)
- Plat (plasminogen activator, tissue)
- Adam15 (ADAM metallopeptidase domain 15)
- Stra6 (stimulated by retinoic acid gene 6)
- Nos2 (nitric oxide synthase 2, inducible)
- Prkcq (protein kinase C, theta)
- Apoe (apolipoprotein E)
- Serpinc1 (serine (or cysteine) peptidase inhibitor, clade C (antithrombin), member 1)
- Ap1g1 (adaptor protein complex AP-1, gamma 1 subunit)
- Timp3 (tissue inhibitor of metalloproteinase 3)
- Ece1 (endothelin converting enzyme 1)
- Abcc6 (ATP-binding cassette, sub-family C member 6)
- Itgb2 (integrin beta 2)
- Ints15 (integrator complex subunit 15)
